Organism: Mus musculus
Source: miEAA, miRTarBase mature

microRNAs (1):
mmu-miR-3102-5p

microRNA set: Rfk
